Relations of Homo sapiens VKORC1L1 in curated interaction databases, through Pathway Commons

VKORC1L1 interacts with ACKR2 (BioGRID) [PMID 33961781]; ADGRE5 (BioGRID) [PMID 33961781]; ADORA2B (BioGRID) [PMID 33961781]; AGPAT3 (BioGRID) [PMID 33961781]; AGT (IntAct) [PMID 32814053]; AGTR1 (BioGRID) [PMID 26186194]; AP1B1 (BioGRID) [PMID 33961781]; AQP6 (IntAct/BioGRID) [PMID 32296183]; ATP13A3 (BioGRID) [PMID 33961781]; ATP2A1 (BioGRID) [PMID 34079125]; BCAP31 (BioGRID) [PMID 34079125]; BRK1 (IntAct) [PMID 32814053]; C5AR1 (BioGRID) [PMID 33961781]; CCNF (BioGRID) [PMID 36114006]; CCT2 (IntAct) [PMID 32814053]; CISD2 (IntAct/BioGRID) [PMID 32296183]; CMKLR1 (BioGRID) [PMID 33961781]; CXCR4 (BioGRID) [PMID 33961781]; EDNRA (BioGRID) [PMID 26186194]; ELAVL1 (BioGRID) [PMID 19322201]; ERGIC1 (BioGRID) [PMID 34079125]; ERGIC3 (IntAct/BioGRID) [PMID 32296183]; ESR2 (BioGRID) [PMID 29509190]; FAS (BioGRID) [PMID 34917906]; FFAR1 (BioGRID) [PMID 33961781].
VKORC1L1 interacts with FPR2 (BioGRID) [PMID 33961781]; GCNT2 (BioGRID) [PMID 33961781]; GJD3 (BioGRID) [PMID 34079125]; GORAB (IntAct/BioGRID) [PMID 32296183]; GP5 (BioGRID) [PMID 33961781]; GPC3 (BioGRID) [PMID 33961781]; GPM6A (BioGRID) [PMID 26186194]; GPR173 (BioGRID) [PMID 33961781]; GPR52 (BioGRID) [PMID 26186194, 33961781]; GPX8 (IntAct/BioGRID) [PMID 32296183]; HM13 (BioGRID) [PMID 33961781]; HNRNPH1 (BioGRID) [PMID 26760575]; HRAS (IntAct) [PMID 30194290]; HSCB (IntAct/BioGRID) [PMID 28380382]; HSD3B7 (BioGRID) [PMID 34079125]; HTR1B (BioGRID) [PMID 33961781]; KCNK1 (BioGRID) [PMID 33961781]; KLKB1 (IntAct) [PMID 32814053]; KRAS (IntAct/BioGRID) [PMID 30194290]; LAMP3 (BioGRID) [PMID 34079125]; LMBR1L (BioGRID) [PMID 31073040]; LPL (IntAct) [PMID 32814053]; LRRC59 (BioGRID) [PMID 34079125]; MEA1 (BioGRID) [PMID 33961781]; MOV10 (BioGRID) [PMID 22658674].
VKORC1L1 interacts with MRM1 (IntAct/BioGRID) [PMID 32296183]; MS4A3 (IntAct/BioGRID) [PMID 32296183]; MTIF3 (IntAct/BioGRID) [PMID 32296183]; NRAS (IntAct/BioGRID) [PMID 30194290]; OTULINL (BioGRID) [PMID 31056421]; P2RY1 (BioGRID) [PMID 33961781]; P2RY12 (BioGRID) [PMID 26186194]; P2RY2 (BioGRID) [PMID 33961781]; P2RY8 (BioGRID) [PMID 33961781]; PCYT1A (IntAct/BioGRID) [PMID 32296183, 33961781]; PCYT1B (IntAct/BioGRID) [PMID 32296183, 33961781]; PGAP3 (BioGRID) [PMID 26186194, 33961781]; PIGN (BioGRID) [PMID 33961781]; RAB5C (BioGRID) [PMID 34079125]; RAB7A (BioGRID) [PMID 34432599]; RAMP3 (BioGRID) [PMID 33961781]; RPN1 (BioGRID) [PMID 34079125]; RPN2 (BioGRID) [PMID 34079125]; SEC61B (BioGRID) [PMID 34079125]; SEC62 (BioGRID) [PMID 34079125]; SERINC2 (BioGRID) [PMID 33961781]; SLC10A1 (BioGRID) [PMID 33961781]; SLC1A1 (BioGRID) [PMID 33961781]; SLC39A12 (IntAct/BioGRID) [PMID 28514442, 33961781]; SLC39A4 (BioGRID) [PMID 33961781].
VKORC1L1 interacts with SLC6A5 (BioGRID) [PMID 33961781]; SPPL2B (BioGRID) [PMID 33961781]; SSR1 (BioGRID) [PMID 34079125]; ST7 (BioGRID) [PMID 29395067]; TACR1 (BioGRID) [PMID 33961781]; TCTN2 (IntAct/BioGRID) [PMID 26638075]; TCTN3 (IntAct/BioGRID) [PMID 26638075]; TGOLN2 (BioGRID) [PMID 35696571]; TM4SF20 (BioGRID) [PMID 26186194]; TMEM17 (IntAct/BioGRID) [PMID 26638075]; TMEM184A (BioGRID) [PMID 33961781]; TMEM216 (IntAct/BioGRID) [PMID 26638075]; TMEM63A (BioGRID) [PMID 33961781]; TMEM80 (IntAct/BioGRID) [PMID 32296183]; TRIM25 (BioGRID) [PMID 29117863]; TRIM67 (BioGRID) [PMID 36215168]; TSPAN15 (BioGRID) [PMID 33961781]; TSPAN2 (BioGRID) [PMID 33961781]; TSPAN33 (BioGRID) [PMID 33961781]; TSPAN5 (BioGRID) [PMID 26186194, 33961781]; VHL (IntAct) [PMID 32814053]; VIPR1 (BioGRID) [PMID 33961781]; VIPR2 (BioGRID) [PMID 33961781]; VKORC1 (BioGRID) [PMID 21103663].